condensed chromosome, centromeric region
Rattus norvegicus, Gene Ontology annotations

The region of a condensed chromosome that includes the centromere and associated proteins, including the kinetochore. In monocentric chromosomes, this region corresponds to a single area of the chromosome, whereas in holocentric chromosomes, it is evenly distributed along the chromosome.

Identifier: GO:0000779
Synonyms: condensed chromosome, centric region
Parent terms: is a chromosome, centromeric region; part of condensed chromosome
Child terms with annotated genes: kinetochore (147)
Aspect: cellular component
Evidence codes: IBA biological aspect of ancestor; IEA electronic annotation; ISO sequence orthology

Genes annotated directly (4):
- Ncapd2 (non-SMC condensin I complex, subunit D2): is active in, IBA
- Ncapd3 (non-SMC condensin II complex, subunit D3): is active in, IBA | located in, IEA
- Sycp2 (synaptonemal complex protein 2): is active in, IBA
- Sycp2l (synaptonemal complex protein 2-like): is active in, IBA | located in, IEA; ISO

Genes annotated directly: located in, IEA; ISO (9):
- Aurkb (aurora kinase B)
- Kmt5c (lysine methyltransferase 5C)
- Cenpe (centromere protein E)
- Cenpa (centromere protein A)
- Kmt5b (lysine methyltransferase 5B)
- Cenpc (centromere protein C)
- Ncapg (non-SMC condensin I complex, subunit G)
- Rec8 (REC8 meiotic recombination protein)
- Cebpb (CCAAT/enhancer binding protein beta)

Genes annotated directly: located in, ISO (10):
Atrx Bub1 Cbx3 Cenpb Meikin Plk1 Sgo1 Sgo2 Ss18l1 Sycp3

Further genes annotated to more specific terms (136):
- Ahctf1 (AT hook containing transcription factor 1)
- Anapc16 (anaphase promoting complex subunit 16)
- Apc (APC regulator of WNT signaling pathway)
- Aurka (aurora kinase A)
- Aurkc (aurora kinase C)
- Birc5 (baculoviral IAP repeat-containing 5)
- Bod1 (biorientation of chromosomes in cell division 1)
- Bub1b (BUB1 mitotic checkpoint serine/threonine kinase B)
- Bub3 (BUB3 mitotic checkpoint protein)
- Cbx5 (chromobox 5)
- Ccnb1 (cyclin B1)
- Cdc20 (cell division cycle 20)
- Cdt1 (chromatin licensing and DNA replication factor 1)
- Cenpf (centromere protein F)
- Cenph (centromere protein H)
- Cenpi (centromere protein I)
- Cenpk (centromere protein K)
- Cenpl (centromere protein L)
- Cenpm (centromere protein M)
- Cenpn (centromere protein N)
- Cenpo (centromere protein O)
- Cenpp (centromere protein P)
- Cenpq (centromere protein Q)
- Cenpt (centromere protein T)
- Cenpu (centromere protein U)
- Cenpv (centromere protein V)
- Cenpw (centromere protein W)
- Cenpwl1 (centromere protein W like 1)
- Cenpx (centromere protein X)
- Champ1 (chromosome alignment maintaining phosphoprotein 1)
- Chmp1a (charged multivesicular body protein 1A)
- Chmp1b (charged multivesicular body protein 1B)
- Chmp2a (charged multivesicular body protein 2A)
- Chmp2b (charged multivesicular body protein 2B)
- Chmp3 (charged multivesicular body protein 3)
- Chmp4b (charged multivesicular body protein 4B)
- Chmp4c (charged multivesicular body protein 4C)
- Chmp5 (charged multivesicular body protein 5)
- Chmp6 (charged multivesicular body protein 6)
- Chmp7 (charged multivesicular body protein 7)
- Ckap5 (cytoskeleton associated protein 5)
- Clasp1 (cytoplasmic linker associated protein 1)
- Clasp2 (cytoplasmic linker associated protein 2)
- Crebbp (CREB binding lysine acetyltransferase)
- Dctn1 (dynactin subunit 1)
- Dctn2 (dynactin subunit 2)
- Dctn4 (dynactin subunit 4)
- Dsn1 (DSN1 component of MIS12 kinetochore complex)
- Dync1i1 (dynein cytoplasmic 1 intermediate chain 1)
- Dync1li1 (dynein cytoplasmic 1 light intermediate chain 1)
- Dync1li2 (dynein, cytoplasmic 1 light intermediate chain 2)
- Dynll1 (dynein light chain LC8-type 1)
- Dynlt3 (dynein light chain Tctex-type 3)
- Fbxo28 (F-box protein 28)
- Fbxw11 (F-box and WD repeat domain containing 11)
- Firrm (FIGNL1 interacting regulator of recombination and mitosis)
- Gpatch11 (G patch domain containing 11)
- Gtf2b (general transcription factor IIB)
- H3f3a (H3.3 histone A)
- H3f3al3 (H3.3 histone A like 3)
- H3f3b (H3.3 histone B)
- H3f3bl2 (H3.3 histone B like 2)
- Hjurp (Holliday junction recognition protein)
- Hnrnpu (heterogeneous nuclear ribonucleoprotein U)
- Hsf1 (heat shock transcription factor 1)
- Incenp (inner centromere protein)
- Itgb3bp (integrin subunit beta 3 binding protein)
- Kat2b (lysine acetyltransferase 2B)
- Kat5 (lysine acetyltransferase 5)
- Kat8 (lysine acetyltransferase 8)
- Kif18a (kinesin family member 18A)
- Kif2c (kinesin family member 2C)
- Knl1 (kinetochore scaffold 1)
- Knstrn (kinetochore-localized astrin/SPAG5 binding protein)
- Kntc1 (kinetochore associated 1)
- Lrwd1 (leucine-rich repeats and WD repeat domain containing 1)
- Mad1l1 (mitotic arrest deficient 1 like 1)
- Mad2l1 (mitotic arrest deficient 2 like 1)
- Meaf6 (MYST/Esa1-associated factor 6)
- Mis12 (MIS12 kinetochore complex component)
- Mtbp (MDM2 binding protein)
- Mtcl1 (microtubule crosslinking factor 1)
- Ndc80 (NDC80 kinetochore complex component)
- Nde1 (nudE neurodevelopment protein 1)
- Ndel1 (nudE neurodevelopment protein 1-like 1)
- Nek2 (NIMA-related kinase 2)
- Nsl1 (NSL1 component of MIS12 kinetochore complex)
- Nuf2 (NUF2 component of NDC80 kinetochore complex)
- Nup107 (nucleoporin 107)
- Nup133 (nucleoporin 133)
- Nup160 (nucleoporin 160)
- Nup37 (nucleoporin 37)
- Nup43 (nucleoporin 43)
- Nup85 (nucleoporin 85)
- Nup98 (nucleoporin 98 and 96 precursor)
- Orc2 (origin recognition complex, subunit 2)
- Pafah1b1 (platelet-activating factor acetylhydrolase 1b, regulatory subunit 1)
- Pbrm1 (polybromo 1)
- Phf2 (PHD finger protein 2)
- Pinx1 (PIN2/TERF1 interacting, telomerase inhibitor 1)
- Plk2 (polo-like kinase 2)
- Plk3 (polo-like kinase 3)
- Pmf1 (polyamine-modulated factor 1)
- Ppp1r12a (protein phosphatase 1, regulatory subunit 12A)
- Prpf4b (pre-mRNA processing factor 4B)
- Psen1 (presenilin 1)
- Psen2 (presenilin 2)
- Rangap1 (RAN GTPase activating protein 1)
- Rassf2 (Ras association domain family member 2)
- Sec13 (SEC13, nuclear pore and COPII component)
- Seh1l (SEH1-like nucleoporin)
- Sin3a (SIN3 transcription regulator family member A)
- Ska1 (spindle and kinetochore associated complex subunit 1)
- Ska2 (spindle and kinetochore associated complex subunit 2)
- Ska2l1 (spindle and kinetochore associated complex subunit 2 like 1)
- Ska3 (spindle and kinetochore associated complex subunit 3)
- Smc1a (structural maintenance of chromosomes 1A)
- Spag5 (sperm associated antigen 5)
- Spc24 (SPC24 component of NDC80 kinetochore complex)
- Spc25 (SPC25 component of NDC80 kinetochore complex)
- Spdl1 (spindle apparatus coiled-coil protein 1)
- Spout1 (SPOUT domain containing methyltransferase 1)
- Sugt1 (SGT1 assembly cochaperone of MIS12 kinetochore complex)
- Tex14 (testis expressed 14, intercellular bridge forming factor)
- Tp53bp1 (tumor protein p53 binding protein 1)
- Tpr (translocated promoter region, nuclear basket protein)
- Trappc12 (trafficking protein particle complex subunit 12)
- Ttk (Ttk protein kinase)
- Ube2m (ubiquitin-conjugating enzyme E2M)
- Wapl (WAPL cohesin release factor)
- Xpo1 (exportin 1)
- Zfp207 (zinc finger protein 207)
- Zfp276 (zinc finger protein (C2H2 type) 276)
- Zw10 (zw10 kinetochore protein)
- Zwilch (zwilch kinetochore protein)
- Zwint (ZW10 interacting kinetochore protein)
